Organism: Sus scrofa
Source: singleCellBase
Tissue: Kidney

Markers, PMID 30948627 (1):
NKG7

Cell type: Natural killer (NK) cells, Kidney
Papers: Single-Cell RNA Sequencing Identifies Candidate Renal Resident Macrophage Gene Expression Signatures across Species
